Organism: Homo sapiens
Source: Harmonizome dataset TargetScan Predicted Nonconserved microRNA Targets
Set type: microRNA
Association: target gene-microRNA associations predicted using nonconserved miRNA seed sequences
Measurement: association by computational motif search

Genes (486):
EMP2, CAPN2, SYN2, ZC3H15, PALM2AKAP2, ORC5, CFTR, KLC1, CERKL, TNFRSF8, GYS2, ETV3, ZNF91, SLC11A2, THRSP, SMC4, C1QTNF8, ADH1A, MAGOH, ZNF430, ZNF267, GPR161, ZFP69B, HACD4, FOXC1,
SGO1, RPL34, OGN, MSR1, MAPK6, AKAP7, RRN3, PSMA2, MRGBP, ZRANB2, COL8A1, EIF5, PCDH7, HNRNPUL1, HRH4, FAR2, CAMK4, TRDMT1, PSMC2, SPTA1, LY75, MAGEB1, GARIN6, HIGD2A, SLTM,
VEGFD, ALX4, MCM9, GPATCH1, TPM4, ABCC4, IRGC, SLC25A13, PABPC5, MGME1, BMI1, PRRG1, DPT, KCNK2, ATF1, PROCR, SORCS1, SKIC3, NLRP3, BEND7, BCCIP, GORAB, AMPD3, CSTB, ROBO1,
PLCH1, COMMD3-BMI1, MND1, NHSL3, PHF19, TCN1, MARCHF6, OPRM1, ZBTB6, ITGAV, RPL36A, PGM5, KLK7, TUBGCP3, MARCHF8, PRR27, GIPC2, EHHADH, SLC36A3, RAB18, DMAC2L, MALT1, ZDHHC5, PKD1L1, PREX2,
RPL38, LDHA, PLEKHA1, UNC79, TM2D3, KDM6B, PTGER3, PSIP1, SLAIN1, ZNF124, APOOL, ZNF230, MRE11, LDAF1, NAPSA, NDUFV3, MMUT, DTD1, PRPS1, ANKRD34C, MT1H, RAP2C, TMEM184A, GPR34, MT1G,
CUL2, GAS1, KIAA1191, DLG1, FNDC3A, SLC22A3, AKAP17A, CCNE2, DOCK3, LAMP2, TMEM87A, SYNJ2, COL21A1, PIP5K1B, DTL, EGFR, LCE1E, CAMK2A, SPATA9, CAMK2D, TSPO2, ARHGAP17, FCHO2, BACH1, B3GALT6,
PNN, CD164, CTDP1, FAM162A, CHN2, FRA10AC1, CATSPERB, SLC10A3, GPR176, TMEM39B, DYNLL1, EPCAM, NMU, CLDN14, C10orf88, RGS7BP, PNLIPRP1, PHF12, C9orf78, FGF5, RSBN1L, KLHDC8A, FILIP1, DERL1, BEGAIN,
RTTN, MYSM1, ZNF155, FHL5, CSE1L, NKX2-2, PRKAA2, IGFBP3, RASAL2, NKRF, SLC13A1, OXR1, CNTN6, MED23, ACOT6, ZNF432, WDR77, AIDA, ZNF615, OSTC, ENSA, NUP54, C12orf76, P2RY1, SFTPB,
PDYN, CYSTM1, CST9L, CFAP92, NUAK1, PTK2, PRTFDC1, SACK1D, SAXO6, FBN2, CNOT7, RALGDS, KLF10, MAGEB2, WDR64, GRIA4, ADAMTS8, ACKR4, PTGR2, ARHGAP42, CLVS1, ZNF254, REST, SLC12A7, DMC1,
ACYP2, NCOA7, BLOC1S6, ZNF74, OSBPL11, DOCK8-AS1, ADAM18, PRDX6, CAPN7, KLF17, E2F8, RASA1, SORL1, USP25, ATP7B, PNMA2, CALM2, ATP1B1, ZNF257, C9, IRAK2, DIPK1B, OSBPL6, CCDC88A, CLOCK,
PDK1, SYNPO2, DENND1B, ZNF189, ERCC8, PLCB1, FSCN3, HINT3, GSK3B, KANK4, GREM2, GABRG1, GALNT10, ZGRF1, PRSS35, POU3F2, DDX4, GALNT3, TIGAR, VKORC1L1, LINC02872, ARID4B, SDC2, CD1E, MLLT6,
ABI2, TSPYL4, C1orf52, ZFP36L2, SUZ12, CCPG1, ZNF569, ZNF483, GMCL1, PDCD6IP, LIN9, MMAA, TWIST1, DKK3, ENOSF1, PITPNA, PEAK1, CABP7, NDUFA5, APOO, EDNRB, ZC3H10, SEC22C, CISD1, ZNF714,
SH2D1A, ZNF502, PTPRN2, CT47A11, RTKN2, ENKUR, CT47A10, CT47A5, MEDAG, PLG, ZNF606, HTR5A, LAMA3, GPR83, CT47A6, CT47B1, COG6, USP43, HDAC9, RNGTT, ASPN, ZNF233, UBE2K, CYTH2, RMI1,
ITGA1, MDM4, C6orf120, CDY1, GALNT15, ANXA9, UHRF2, NAALADL2, OR9Q1, IKBKG, SNX4, CT47A2, CT47A9, ATP5F1E, CT47A1, CT47A3, CT47A4, CT47A7, CDY1B, CT47A8, STAU1, UTY, PXMP4, RIPK2, PLEKHA7,
IGF1R, TTBK2, PPM1K, GRIP1, RNF168, TLL1, MIPOL1, CHORDC1, EFCAB6, MSTN, DNPH1, ERI2, TSPAN31, ELF5, CHCHD1, KCTD12, GRHL2, MAP2, NIPSNAP3B, MATN2, ZNF596, PHF3, KLHL12, ATG5, PPP4R3A,
IMPG1, C8orf34, SLAMF6, FBXO34, C20orf173, VCF2, H2AZ2, VCAN, FHL2, PRRC2C, MACROH2A2, NAT2, SOFU1, CER1, SMTNL1, PRMT2, HNRNPF, ADPRM, ZNF781, CXCR3, GRAMD2A, RNF141, EIF2B2, METTL15, PIGM,
BMP4, USP38, H2BC18, PTPRA, ARID5A, KCTD4, KBTBD11, SMUG1, MAZ, PON2, TERF2, PLD1, ARL3, ANTXR1, MAPK9, IL11, SH3BP5, TSBP1, FBLN1, FBXW7, CSN1S1, CD2AP, INKA2, BTG2, BEX5,
TCHP, A4GNT, NUAK2, YTHDC1, MNS1, MOB4, NUP62, PTGER4, NLGN4X, TSTD2, TMEM130, MS4A3, TBC1D23, PAQR3, TMC5, ATP2B1, TAFA2, LAYN, TAFA5, SMG7, RNASE4, IGSF11, GANC, PAXBP1, SNAPC5,
TRHDE, NEK5, PRDM2, EXPH5, MAP2K1, HSPE1-MOB4, POP7, CASQ2, ACMSD, RASSF10, DCAF8L1, MTHFSD, ZNF117, SLC36A4, IPO5, SLC24A2, ART3, TMEM182, ANKFY1, CCDC142, SUMO2, SNAPC1, FOXA1, LGR4, DPH6,
GON7, WDR47, CCDC117, PHGDH, CHCHD7, PDC, TRIM8, CD83, LBR, NAT1, DDHD2

Gene list: hsa-miR-1290
microRNA 1290. microRNAs (miRNAs) are short (20-24 nt) non-coding RNAs that are involved in post-transcriptional regulation of gene expression in multicellular organisms by affecting both the stability and translation of mRNAs. miRNAs are transcribed by RNA polymerase II as part of capped and polyadenylated primary transcripts (pri-miRNAs) that can be either protein-coding or non-coding. The primary transcript is cleaved by the Drosha ribonuclease III enzyme to produce an approximately 70-nt stem-loop precursor miRNA (pre-miRNA), which is further cleaved by the cytoplasmic Dicer ribonuclease to generate the mature miRNA and antisense miRNA star (miRNA*) products. The mature miRNA is incorporated into a RNA-induced silencing complex (RISC), which recognizes target mRNAs through imperfect base pairing with the miRNA and most commonly results in translational inhibition or destabilization of the target mRNA. The RefSeq represents the predicted microRNA stem-loop. [provided by RefSeq, Sep 2009] (NCBI Entrez Gene Database, 100302276)
Link: http://www.targetscan.org/cgi-bin/targetscan/vert_70/targetscan.cgi?mirg=hsa-miR-1290
